Organism: Homo sapiens
Source: Gene Ontology annotations
Aspect: biological process
Evidence codes: IDA direct assay

Genes annotated directly (1):
- ALOX15B (arachidonate 15-lipoxygenase type B): involved in, IDA PMID:11956198

GO term: endocannabinoid signaling pathway
The series of molecular signals generated as a consequence of an endocannabinoid binding to a cell surface receptor. The pathway proceeds with the receptor transmitting the signal to a heterotrimeric G-protein complex and ends with regulation of a downstream cellular process, e.g. transcription. Endocannabinoids are small molecules derived from arachidonic acid, anandamide (arachidonoylethanolamide) and 2-arachidonoylglycerol.
Identifier: GO:0071926
Synonyms: endocannabinoid signalling pathway
Parent terms: is a cannabinoid signaling pathway
